regulation of neuron differentiation (GO:0045664)
Caenorhabditis elegans, WormEnrichr library GO Biological Process GeneRIF

Set type: genes linked to the term through PubMed papers that mention both

Genes (79):
unc-40, lin-32, ceh-36, vab-3, unc-86, mnm-2, pak-1, unc-10, lim-6, mig-10, fozi-1, slt-1, erg-28, rab-10, lin-17, hlh-2, aak-2, spr-5, mir-71, elt-1, dma-1, unc-2, anc-1, hlh-3, cfz-2,
egl-19, unc-116, ttx-3, hlh-17, ceh-14, unc-30, unc-9, mls-2, cdk-8, glp-1, alr-1, unc-6, crml-1, abi-1, prkl-1, enu-3.1, sax-3, tir-1, unc-3, cam-1, daf-28, lin-44, syd-1, dbl-1, hif-1,
rig-6, lin-39, unc-73, che-1, dlk-1, ire-1, rpm-1, sox-2, ttx-1, syd-2, unc-55, efl-3, nhr-69, ref-1, gld-1, vang-1, unc-62, mex-3, nhr-67, jmjd-1.2, coel-1, unc-7, lim-4, slo-1, dsh-1,
let-418, slo-2, lin-11, lin-12
